# Kinome_1252

Organism: Homo sapiens
Source: DSigDB
Evidence: kinase inhibitor profiling, Roche panel

Targets (2):
- AURKB (aurora kinase B): Ki 5.01187 nM
- CDC7 (cell division cycle 7): Ki 0.125893 nM
